Cell type: Thick Ascending Limb cell, Kidney
Species: Homo sapiens
Database: CellMarker 2.0
Papers: Multiplexed droplet single-cell sequencing (Mux-Seq) of normal and transplant kidney. American journal of transplantation : official journal of the American Society of 2021 (PMID 34687145) | Identification of kidney injury released circulating osteopontin as causal agent of respiratory failure. Science advances 2022 (PMID 35213222)
Tissue: Kidney
Condition: normal

Marker genes (2):
- SLC12A1 (solute carrier family 12 member 1): experiment (PMID 34687145)
- UMOD (uromodulin): experiment (PMID 35213222)
